TWIST1 (twist family bHLH transcription factor 1)
Homo sapiens, ChEA3 tissue library, lymphatic

Content: genes co-expressed with the factor in samples of this tissue

Co-expressed genes (300):
CDKN2A, TRNP1, VGF, AOX1, SLC20A1, NPTX2, WNT5A, FOXL1, RTN4RL1, ECM1, ALX1, CTSB, FN1, ITGA5, TIMP1, PCDHGA12, IRX5, COL25A1, IGFN1, PKD1, BTG4, CLEC11A, LGALS3BP, DLX1, PCDHGC5,
KIAA1755, ZNF560, AC004870.5, UCN2, ELOVL3, BMP1, LOXL2, PHLDA2, TFAP2A, YAP1P1, COL5A2, TUBB3, PLOD2, SLC45A2, NIBAN2, CPA4, MT2A, SHC1, CDKN2B, PFN2, TENT5D, CHPF, COL1A2, F3, FZD2,
HOXC8, IFI6, GPC1, RGMB, GBX1, SRPX2, FBN2, GPR39, TMEM179, SATB2, FOXD1, MEIS3P1, QPCT, AC009133.22, MEIS3P2, GCK, SNAP25, PTGES, FKBP10, NXF3, FOXE3, GLB1L, ARSI, EVA1B, TUSC3,
NEFH, TEX15, GGTLC4P, CGB8, DLX2, IL36R, STRA6, SMIM45, RP11-22C8.1, AC234582.2, ITGA3, MRC2, NRCAM, LAMA1, LY6E, TMEM59L, CTD-3162L10.5, PCOLCE, GALNT5, IFIT1, IGFBP2, BIN1, CTB-60B18.22, FOXL2, RP11-359E7.3,
ARL9, ANKRD36P1, EXTL2, TAF7L, AC009237.17, AC009238.7, PPP1R12BP1, PLIN3, RP5-1121H13.1, MINPP1, RP11-501C14.7, COLGALT1, TLR3, FBLL1, SYDE1, ANKH, CH17-472G23.1, GPR62, CNP, OMP, MTCL3, CTB-60B18.10, PLEKHA4, PLD3, ARMCX2,
CGB7, GPRIN1, EVC, SERPINE1, NBPF4, DCBLD2, COL7A1, KRT8P47, CGB1, MAGED1, NRSN2, SLC6A15, HOXC5, SPX, SEMA3C, ITGB5, CTB-60B18.6, SLC9A1, COL1A1, CAPN2, KLF17, RP11-529A4.4, SLC16A8, CMPK2, RP11-67P15.1,
AC009299.5, CYTL1, LTBP1, SPON2, GLIS1, POPDC3, GPX8, OAS2, CTD-2278I10.6, MARVELD1, GBA1, HRH1, MESP2, RP11-270L13.1, MTND6P3, RPSAP27, CLMP, RP11-566K11.2, RIN1, SLC10A4, CHSY3, TPBG, RIGI, A4GNT, RP11-478C6.5,
CERCAM, SMIM21, NLGN2, ISG15, FAM162B, BRME1, SPATS2L, SERPINH1, BSG, WLS, WNT5B, LAMB1, RP11-440D17.6, FKBP14, HMGA2, IGF2BP1, MX1, PLAUR, KRTAP2-3, STX1A, CBARP, MMP14, SLC25A6P1, BCL2L13, MEIS3,
THY1, CUL7, FGFR1, ZFR2, ZSWIM2, KIF7, RP3-403A15.5, PEG10, POGLUT3, FGF5, RP1-186E20.1, P3H3, NR2F1, UBTD1, RP11-1085N6.1, RAB38, EMILIN1, HSPA8P6, CAVIN3, RP11-80H5.5, RP11-529A4.7, CCN2, FZD1, CHPF2, GPSM1,
CYP1B1, ZNF703, FERD3L, OAS3, SPESP1, PTX4, NAB2, GPR156, IFNE, KRTAP1-5, TNFRSF10B, KRT8P14, RP11-579D7.8, TIMP2, NCSTN, COPS8, LLGL1, BTC, GAPDHP67, UCHL1, GDF5, C1orf122, SPRY4, AGPAT1, PRRX2,
NETO2, GAPDHP66, ALDH1L2, NLRP10, ZNF541, HORMAD2, CGB3, APCDD1L, RP11-495P10.9, TEAD1, CKAP4, EPS8, KIAA0408, MTND4P6, RFX8, IKBIP, OAS1, TNFRSF12A, OASL, F8A2, KIRREL1, AC026369.1, DIRAS3, BCL2L2-PABPN1, MOXD1,
CFAP300, HMGN1P20, LHB, HELZ2, PML, RHOBTB3, RAB34, LIMA1, CD63, CDC42BPB, DNALI1, LINC02693, ASPH, ARF4, MX2, C6orf120, AC002310.11, RP11-66N11.6, PDLIM4, GGT5, MAST2, CBX6, RTN4, IFIT3, TNFRSF1A
